GO term: positive regulation of interleukin-6 production
Species: Bos taurus
Database: Gene Ontology annotations
Description: Any process that activates or increases the frequency, rate, or extent of interleukin-6 production.
Identifier: GO:0032755
Synonyms: positive regulation of IL-6 production; up regulation of interleukin-6 production; up-regulation of interleukin-6 production; upregulation of interleukin-6 production
Parent terms: is a positive regulation of cytokine production; is a regulation of interleukin-6 production
Regulates: positively regulates interleukin-6 production
Aspect: biological process
Evidence codes: IBA biological aspect of ancestor; IEA electronic annotation; ISS sequence or structural similarity

Genes annotated directly (5):
- RIPK2 (receptor interacting serine/threonine kinase 2): involved in, ISS; IEA
- HSPD1 (heat shock protein family D (Hsp60) member 1): involved in, IBA
- TLR9 (toll like receptor 9): involved in, IBA; IEA
- F2R (coagulation factor II thrombin receptor): involved in, ISS; IEA
- WNT5A (Wnt family member 5A): involved in, ISS; IEA

Genes annotated directly: involved in, IEA (31):
IL6R INAVA MAVS TLR3 LBP IFNG IL1RAP IL6 IFIH1 IL17RC MAPK13 LAPTM5 AGER TICAM2 SELENOK EREG CARD9 TIRAP CD74 CYBA SPHK2 TGFB1 SYK C1QTNF4 PLCG2
NOD2 IL1B ARHGEF2 IL17A CLEC7A TWIST1

Genes annotated directly: involved in, IEA; ISS (5):
- DHX9 (DExH-box helicase 9)
- F2RL1 (F2R like trypsin receptor 1)
- LEP (leptin)
- POU2AF1 (POU class 2 homeobox associating factor 1)
- PYCARD (PYD and CARD domain containing)

Genes annotated directly: involved in, ISS (4):
- AKIRIN2 (akirin 2)
- HYAL2 (hyaluronidase 2)
- NOS2 (nitric oxide synthase 2)
- RAB7B (RAB7B, member RAS oncogene family)
